# Mouse 360 OPC

Organism: Mus musculus
Source: Enrichr library Allen Brain Atlas 10x scRNA 2021
Set type: marker genes of a cell type
Resource: https://portal.brain-map.org/

Up-regulated or higher (95):
- 2610035D17Rik (RIKEN cDNA 2610035D17 gene)
- Abhd17b (abhydrolase domain containing 17B)
- Abhd2 (abhydrolase domain containing 2)
- Adam12 (ADAM metallopeptidase domain 12)
- Agap1 (ArfGAP with GTPase domain, ankyrin repeat and PH domain 1)
- Ampd3 (adenosine monophosphate deaminase 3)
- Arhgap31 (Rho GTPase activating protein 31)
- Asrgl1 (asparaginase like 1)
- AW554918 (expressed sequence AW554918)
- Brd8 (bromodomain containing 8)
- Brip1os (BRCA1 interacting protein C-terminal helicase 1, opposite strand)
- Cacng4 (calcium channel, voltage-dependent, gamma subunit 4)
- Ccdc34 (coiled-coil domain containing 34)
- Ccnd1 (cyclin D1)
- Cdo1 (cysteine dioxygenase 1, cytosolic)
- Cenpa (centromere protein A)
- Cenpc1 (centromere protein C1)
- Cenpp (centromere protein P)
- Cenpt (centromere protein T)
- Cenpw (centromere protein W)
- Cep192 (centrosomal protein 192)
- Cep57l1 (centrosomal protein 57-like 1)
- Cep89 (centrosomal protein 89)
- Chst11 (carbohydrate sulfotransferase 11)
- Cspg5 (chondroitin sulfate proteoglycan 5)
- Dbi (diazepam binding inhibitor)
- Dek (DEK proto-oncogene)
- Diaph3 (diaphanous related formin 3)
- Dock10 (dedicator of cytokinesis 10)
- Epn2 (epsin 2)
- Ezh2 (enhancer of zeste 2 polycomb repressive complex 2 subunit)
- Fchsd2 (FCH and double SH3 domains 2)
- G2e3 (G2/M-phase specific E3 ubiquitin ligase)
- GM20388
- GM26668
- Gm26916
- Gm2a (GM2 ganglioside activator protein)
- Gm3764 (predicted gene 3764)
- GM47283
- Gpc5 (glypican 5)
- Gpt2 (glutamic pyruvate transaminase (alanine aminotransferase) 2)
- H2ax (H2A.X variant histone)
- H2az1 (H2A.Z variant histone 1)
- H2az2 (H2A.Z histone variant 2)
- H3f3b (H3.3 histone B)
- Hip1 (huntingtin interacting protein 1)
- Hjurp (Holliday junction recognition protein)
- Hmgn2 (high mobility group nucleosomal binding domain 2)
- Jpt1 (Jupiter microtubule associated homolog 1)
- Kif13a (kinesin family member 13A)
- Lcorl (ligand dependent nuclear receptor corepressor-like)
- Lhfpl3 (lipoma HMGIC fusion partner-like 3)
- Lmnb1 (lamin B1)
- Lnx1 (ligand of numb-protein X 1)
- Lrp1 (low density lipoprotein receptor-related protein 1)
- Lsm2 (LSM2 homolog, U6 small nuclear RNA and mRNA degradation associated)
- Maml2 (mastermind like transcriptional coactivator 2)
- Mir9-3hg (Mir9-3 host gene)
- Nasp (nuclear autoantigenic sperm protein (histone-binding))
- Nav1 (neuron navigator 1)
- Ncapd2 (non-SMC condensin I complex, subunit D2)
- Nckap5 (NCK-associated protein 5)
- Pcdh11x (protocadherin 11 X-linked)
- Phlda1 (pleckstrin homology like domain, family A, member 1)
- Plpp3 (phospholipid phosphatase 3)
- Plpp4 (phospholipid phosphatase 4)
- Plppr5 (phospholipid phosphatase related 5)
- Pnrc2 (proline-rich nuclear receptor coactivator 2)
- Polg (polymerase (DNA directed), gamma)
- Ptprz1 (protein tyrosine phosphatase receptor type Z, polypeptide 1)
- Qki (quaking, KH domain containing RNA binding)
- Rab31 (RAB31, member RAS oncogene family)
- Rad21 (RAD21 cohesin complex component)
- Rdx (radixin)
- Rev3l (REV3 like, DNA directed polymerase zeta catalytic subunit)
- Rgcc (regulator of cell cycle)
- Rnf144a (ring finger protein 144A)
- Serpine2 (serine (or cysteine) peptidase inhibitor, clade E, member 2)
- Sh3d19 (SH3 domain protein D19)
- Ska2 (spindle and kinetochore associated complex subunit 2)
- Smc2 (structural maintenance of chromosomes 2)
- Sptssa (serine palmitoyltransferase, small subunit A)
- Terf1 (telomeric repeat binding factor 1)
- Tgfa (transforming growth factor alpha)
- Tmpo (thymopoietin)
- Txndc12 (thioredoxin domain containing 12 (endoplasmic reticulum))
- Ubald2 (UBA-like domain containing 2)
- Ugdh (UDP-glucose dehydrogenase)
- Usp24 (ubiquitin specific peptidase 24)
- Vcan (versican)
- Vezf1 (vascular endothelial zinc finger 1)
- Wee1 (WEE 1 homolog 1 (S. pombe))
- Xylt1 (xylosyltransferase 1)
- Zeb1 (zinc finger E-box binding homeobox 1)
- Zfp462 (zinc finger protein 462)

Down-regulated or lower (937):
1110065P20Rik, 1700030F04Rik, 2210408I21Rik, 2900097C17RIK, A230057D06Rik, Aak1, Abcc5, Abhd12, Abi2, Abr, AC149090.1, Acaca, Acadl, Acbd6, Acer3, Aco2, Actg1, Actr2, Actr3, Adam22, Adam23, Adgrl1, Aff4, Aftph, Agbl4,
Ago2, Agtpbp1, Ahcyl1, Ahi1, AI314180, Akap10, Akap11, Akap6, Akap8, Amph, Anapc5, Ankrd12, Ankrd17, Anp32a, Ap2b1, Ap3s1, Ap4s1, Apba1, Apc, Aplp2, App, Araf, Arf1, Arf3, Arf5,
Arfgef1, Arglu1, Arhgap26, Arhgap32, Arhgef12, Arhgef9, Arid4b, Arih1, Arl3, Arl8a, Arl8b, Arpc1a, Arpc2, Arpc5l, Ascc3, Asic2, Astn1, Asxl2, Atad1, Atcay, Atf2, Atf4, Atox1, Atp1b1, Atp2a2,
Atp2b1, Atp2b2, Atp2c1, Atp5f1a, Atp5f1b, Atp5f1d, Atp5f1e, Atp5if1, Atp5mc1, Atp5mc3, Atp5me, Atp5mf, Atp5mg, Atp5pb, Atp5pf, Atp6ap1, Atp6ap2, Atp6v0a1, Atp6v0b, Atp6v0e2, Atp6v1a, Atp6v1g1, Atp6v1g2, Atp8a1, Atp9a,
Atrn, Atrnl1, Atxn1, Atxn10, Atxn2, Atxn7l3b, Azin1, B230209E15Rik, B230219D22Rik, B4galt6, BC005537, BC031181, Bclaf1, Bex2, Bex3, Bicd1, Birc6, Bltp1, Bmerb1, Bmpr2, Braf, Brd10, Brk1, Brwd1, Bsg,
Btbd9, C1d, Cab39, Cacna1a, Cacna1c, Cacna1d, Cacnb4, Cadm1, Cadps, Calm3, Calr, Camk2n1, Camk4, Camsap2, Camta1, Canx, Cap2, Caprin1, Capza2, Capzb, Castor2, Cbfa2t2, Ccdc124, Ccni, Ccnt2,
Ccny, Cd47, Cdc26, Cdc42, Cdc50a, Cdip1, Cdk5r1, Cdkl5, Cdr1os, Celf1, Celf4, Cetn3, Cfap36, Cfap46, Cfdp1, Chchd1, Chd2, Chmp4b, Chn1, Chtop, Cisd1, Clasp2, Clcn3, Clcn4, Clip3,
Clock, Clpp, Clstn1, Clta, Cltb, Cltc, Cnih2, Cnot2, Cnot6, Cntnap2, Coa3, Copg2, Cops8, Cops9, Cox14, Cox5b, Cox6a1, Cox6b1, Cox6c, Cox7a2, Cox7a2l, Cox7b, Cox7c, Coxfa4, Cpe,
Cpeb3, Cplane1, Cript, Csde1, Csnk1a1, Csnk1e, Csrnp3, Cstf3, Ctsb, Cul1, Cyfip2, Cyrib, D8Ertd738e, Dcaf7, Dcaf8, Dclk1, Dcun1d1, Ddah1, Ddx24, Ddx3x, Ddx5, Ddx6, Dennd5b, Dgkh, Dgki,
Dhdds, Dip2b, Dip2c, Dis3l2, Dlgap4, Dnaaf9, Dnaja1, Dnajb14, Dnajb6, Dnajc18, Dnajc5, Dnajc7, Dnm1l, Dnmt3a, Dock3, Dpysl2, Dst, Dtnb, Dtx3, Dync1h1, Dync1i2, Dync1li2, Dynll2, Dynlrb1, Dzip3,
Edf1, Eef1g, Eef2, Efr3a, Eif2s2, Eif3f, Eif3h, Eif4a2, Eif4g2, Eif4h, Eif5, Eif5a, Eif5b, Elavl3, Elavl4, Elob, Eloc, Elof1, Emc10, Eml5, Eml6, Enc1, Enox1, Erc1, Erc2,
Ergic1, Erp29, Esyt2, Etnk1, Evl, Exoc5, Exoc6b, Faf1, Fam133b, Fam168a, Fam171b, Fam174a, Fam219a, Fam220a, Fam32a, Fau, Fbxl17, Fbxo11, Fbxw2, Fis1, Fkbp1a, Fkbp8, Foxp1, Frrs1l, Fth1,
Fus, Rufy3, Fyttd1, G3bp2, Gabarap, Gabarapl1, Gabarapl2, Gabbr1, Gabbr2, Gabrb1, Gabrb2, Gabrb3, Gde1, Gdi1, Gdi2, Ggnbp2, Ggps1, Gjc3, Glrb, Glyr1, Gm10036, Cycs, Gm10073, Gm10076, GM26694,
GM26848, GM26904, Gm26917, Gm40271, Gm43713, Gnao1, Gnaq, Gnb1, Gng2, Gng3, Golgb1, Golm2, Gpatch8, Gphn, Gpx4, Grip1, Grm5, Grm7, Gt(ROSA)26Sor, Gtf2h5, Gucy1a2, H2bc27, Hdgfl3, Hectd4, Hecw2,
Helz, Heph, Herc1, Herc2, Higd1a, Higd2a, Hivep2, Hnrnpa3, Hnrnpk, Hnrnpu, Homer1, Hsbp1, Hsp90aa1, Hsp90ab1, Hspa4, Hspa4l, Hspa8, Hspe1, Htt, Huwe1, Itfg1, Itm2b, Bri3, Itm2c, Jak1, Jakmip2,
Jund, Kalrn, Kansl1, Kcnh7, Kcnip4, Kcnma1, Kcnq1ot1, Kcnq3, Kdm5c, Khdc4, Khdrbs3, Kidins220, Kif1a, Kif1b, Kif3c, Kif5b, Kifap3, Klc1, Klf9, Klhl2, Kmt2a, Kmt2e, Kras, Krit1, Lamtor5,
Larp4b, Lcor, Lhfpl4, Lmbrd1, Lncpint, Lrfn5, Lrpap1, Lrrc7, Lsm1, Lsm7, Ltap1, Luc7l2, Luc7l3, Ly6h, Maco1, Man1a2, Map1b, Map1lc3a, Map2k4, Map3k2, Map4, Mapk1, Mapk10, Mapk8, Mapre2,
Marchf6, Marf1, Matr3, Mbd5, Mbnl2, Mdh1, Mecp2, Mef2a, Mef2c, Mff, Mga, Mib1, Micos10, Mir124-2hg, Mlf2, Mllt11, Mob4, Morf4l2, Mpc1, Pfn2, Mprip, Mrfap1, Mrpl30, Mrps12, Mrps21,
Mrps33, Mrtfb, mt-Nd3, mt-Nd4l, mt-Nd5, Mt3, Mtch1, Psap, Mtcl1, Mtcl3, Mtmr3, Mtpn, Mycbp2, Myh10, Myo5a, Myo9a, Mysm1, Myt1l, Naa20, Naa50, Naca, Nalcn, Nap1l1, Nap1l5, Nbea, Ncbp2as2,
Nckap1, Ncoa7, Ncor1, Ndfip2, Ndrg3, Ndufa2, Ndufa5, Ndufa6, Ndufa7, Ndufa8, Ndufb10, Ndufb3, Ndufb9, Ndufs6, Ndufv3, Nedd4, Nedd4l, Nedd8, Nenf, Nfasc, Nisch, Nkain2, Nktr, Nlrc4, Nmt2,
Nop10, Nptn, Nr2c2, Nrcam, Nrg1, Nsf, Nsg1, Nsg2, Ntan1, Nudc, Nudcd3, Nudt19, Nudt3, Oaz1, Oaz2, Ociad1, Ocrl, Oga, Ogfrl1, Ogt, Oip5os1, Olfm1, Orc5, Osbpl1a, Osbpl6,
Osbpl8, Otud7a, Oxct1, Oxr1, Pafah1b1, Pafah1b2, Paip2, Pak3, Pak5, Pam, Park7, Pcbp2, Pcif1, Pclo, Pcmt1, Pcmtd1, Pcnp, Pcsk1n, Pcsk2, Pcyt2, Pdap1, Pde10a, Pde1a, Pde4dip, Pdpk1,
Pebp1, Pfdn1, Pfdn2, Pfdn5, Pgam1, Pgrmc1, Phactr1, Phf20l1, Pi4ka, Pianp, Pias2, Pitpna, Pja2, Pkig, Pkm, Plekha5, Plppr4, Pnkd, Pnma8b, Polb, Polr2j, Pomp, Ppfia2, Ppia, Ppm1a,
Ppm1b, Ppm1e, Ppm1h, Ppme1, Ppp1cb, Ppp1r2, Ppp1r9a, Ppp2ca, Ppp3cb, Ppp6r2, Ppt1, Prdx5, Prkacb, Prkar1a, Prkce, Prkcz, Prkn, Prpf40a, Prrc2b, Psip1, Psmc1, Psmd1, Psmd14, Pten, Ptges3,
Ptk2, Ptms, Ptprn2, Ptprs, Pum2, Pura, Purb, Purg, R3hdm1, R3hdm2, R3hdm4, Rab11fip2, Rab14, Rab1a, Rab28, Rab2a, Rab6a, Rab6b, Rab7, Rabep1, Rabgap1, Rabgap1l, Rabl6, Rac1, Rad23b,
Ralbp1, Ralgapa1, Ralgapb, Ralgps1, Rap1gds1, Rapgef2, Rapgef4, Rasal2, Rasgrf1, Rb1cc1, Rbfox2, Rbx1, Rc3h2, Reep1, Reep5, Relch, Rev1, Rgs17, Rgs7bp, Rheb, Rims2, Rlf, Rmnd5a, Rn18s-rs5, Rnf11,
Rnf14, Rnf157, Rnf187, Rnps1, Rock2, Rp9, Rpl10a, Rpl11, Rpl14, Rpl17, Rpl18, Rpl18a, Rpl19, Rpl21, Rpl22, Rpl22l1, Rpl23, Rpl24, Rpl26, Rpl27-ps3, Rpl27a, Rpl28, Rpl29, Rpl3, Rpl32,
Rpl34, Rpl35a, Rpl35rt, Rpl36, Rpl37, Rpl37a, Rpl39, Rpl4, Rpl41, Rpl5, Rpl6, Rpl7, Rpl8, Rplp0, Rplp1, Rprd1a, Rprd2, Rps10, Rps11, Rps14, Rps15, Rps16, Rps17, Rps18, Rps18-ps5,
Rps19, Rps20, Rps23, Rps24, Rps25, Rps26, Rps27a, Rps27rt, Rps28, Rps3, Rps3a1, Rps4x, Rps5, Rps6, Rps8, Rps9, Rpsa, Rptor, Rrm2b, Rsrp1, Rtf1, Rtn4, Runx1t1, Sacm1l, Samd12,
Sbno1, Scai, Scamp1, Scamp5, Scand1, Scaper, Scg5, Scn2a, Scn8a, Scoc, Sdf4, Sdha, Sec62, Selenok, Selenot, Sem1, Senp2, Serbp1, Serinc1, Serp2, Set, Setbp1, Sez6l, Aig1, Sf3b2, Sgip1,
Sh3gl2, Skp1, Slc16a2, Slc22a17, Slc23a2, Slc25a12, Slc25a23, Slc25a27, Slc25a3, Slc25a4, Slc2a13, Smap1, Smarca2, Smdt1, Smg1, Smim10l1, Snap25, Snap91, Snca, Snhg11, Snrnp27, Snrnp70, Snrpd2, Snu13, Sobp,
Sorbs1, Sorbs2, Spag6l, Spag9, Spock2, Spop, Spred2, Sptan1, Sptbn1, Add1, Srgap3, Srp14, Srp19, Srp9, Srpk2, Srrm2, Srsf11, Srsf5, Ssbp2, St13, Stau2, Stmn3, Stmn4, Strn3, Stub1,
Stx12, Stxbp1, Stxbp5, Sub1, Sumf1, Sumo1, Swi5, Sybu, Syn2, Syne1, Synj1, Syt1, Syt16, Taf1c, Taok1, Taok3, Tbc1d23, Tbca, Tbck, Tcaf1, Tceal9, Tcf20, Tecpr2, Tecr, Tenm1,
Tenm2, Thoc1, Thra, Tia1, Timm13, Timm9, Timp2, Tle5, Tm9sf3, Tma7, Tmcc1, Tmem178b, Tmem181a, Tmem183a, Tmem256, Tmsb10, Tmx4, Tnik, Tom1l2, Tomm22, Tomm7, Top1, Tpi1, Tpt1, Trappc6b,
Trappc9, Trim2, Trim35, Trim37, Trim44, Trim9, Trio, Trip12, Tspan5, Tspyl4, Ttc14, Ttc19, Ttc3, Ttc7b, Ttc9b, Tubb4a, Tulp4, Tusc3, Txn2, Uba52rt, Ube2d2a, Ube2d3, Ube2e1, Ube2e2, Ube2g1,
Ube2k, Ube2w, Ube3a, Ubl3, Ubn2, Ubqln2, Ubr1, Ubr3, Ulk2, Unc79, Unc80, Upp2, Uqcc2, Uqcr10, Uqcr11, Uqcrh, Uqcrq, Usp22, Usp32, Usp34, Usp9x, Vamp2, Vamp4, Vdac1, Vezt,
Vmp1, Vps13b, Vsnl1, Vti1b, Wasf1, Wbp2, Wdfy3, Wdr26, Wdr7, Wdr89, Xkr4, Ypel3, Ywhab, Ywhag, Ywhah, Ywhaq, Ywhaz, Zbtb7a, Zc3h15, Zcchc7, Zcrb1, Zfand5, Zfp329, Zfp536, Zfp664,
Zfp706, Zfr, Zmynd11, Zmynd8, Zranb1, Zranb2, Zscan26, Zwint, Zyg11b
